MARS
Homo sapiens, Harmonizome dataset NURSA Protein-Protein Interactions

methionyl-tRNA synthetase. This gene encodes a member of the class I family of aminoacyl-tRNA synthetases. These enzymes play a critical role in protein biosynthesis by charging tRNAs with their cognate amino acids. The encoded protein is a component of the multi-tRNA synthetase complex and catalyzes the ligation of methionine to tRNA molecules. [provided by RefSeq, Jan 2011] (NCBI Entrez Gene Database, 4141)

Link: http://www.ncbi.nlm.nih.gov/gene/4141
Set type: interacting protein
Association: protein-protein associations by co-occurrence of proteins in complexes recovered using IP-MS
Measurement: protein complex by immuno-precipitation followed by mass spectrometry

Genes (1):
- AIMP2 (aminoacyl tRNA synthetase complex interacting multifunctional protein 2)
